ascospore-type prospore membrane formation
Candida parapsilosis CDC317, Gene Ontology annotations

The process in which the nascent membrane forms at the meiotic outer plaque and grows until closure occurs and forespores, or prospores, are formed.

Identifier: GO:0032120
Synonyms: forespore membrane biosynthesis; forespore membrane formation; FSM assembly; FSM biosynthesis; FSM formation
Parent terms: is a developmental process involved in reproduction; is a cellular component assembly involved in morphogenesis; is a membrane assembly; is a meiotic cell cycle process; part of ascospore-type prospore assembly
Child terms with annotated genes: spore membrane bending pathway (1)
Aspect: biological process
Evidence codes: IEA electronic annotation

Genes annotated directly: acts upstream of or within, IEA (6):
- VPS34 (phosphatidylinositol 3-kinase)
- CPAR2_501200 (sorting nexin 1)
- SSO2 (syntaxin)
- SEC8 (exocyst subunit)
- CPAR2_201560 (SNAP receptor)
- VPS17 (retromer subunit)

Further genes annotated to more specific terms (1):
- CDC10 (septin)
